Organism: Homo sapiens
Source: DisGeNET, all sources
Class: Finding

Score 0.1 to 0.3 (39):
SLC25A4, CAPN3, CHRNA1, CHRNB1, CHRND, CHRNE, COL13A1, FRG1, GYG1, LRP4, MT-TE, MUSK, MYH7, POLG, RAPSN, RYR1, SCN4A, TTN, VCP, DYSF, MYOT, MATR3, HNRNPDL, GNE, DNAJB6,
POLG2, TRIM32, BICD2, TNPO3, RRM2B, ABHD5, TWNK, PNPLA2, FKRP, ANO5, AK9, DOK7, AGRN, TTN-AS1

Disease: Shoulder girdle weakness
UMLS: C0427063
